Organism: Homo sapiens
Source: Harmonizome dataset GeneRIF Biological Term Annotations
Set type: biological term
Association: gene-biological term associations from literature-supported statements describing functions of genes
Measurement: association by literature curation

Genes (17):
- MT-ND6 (mitochondrially encoded NADH dehydrogenase 6)
- DNM1 (dynamin 1)
- CHD2 (chromodomain helicase DNA binding protein 2)
- PCDH19 (protocadherin 19)
- KCNQ2 (potassium voltage-gated channel subfamily Q member 2)
- PRNP (prion protein (Kanno blood group))
- PRRT2 (proline rich transmembrane protein 2)
- TSFM (Ts translation elongation factor, mitochondrial)
- PIGA (phosphatidylinositol glycan anchor biosynthesis class A)
- MAP2 (microtubule associated protein 2)
- MAPT (microtubule associated protein tau)
- CDK5 (cyclin dependent kinase 5)
- CDKL5 (cyclin dependent kinase like 5)
- ARX (aristaless related homeobox)
- SYNGAP1 (synaptic Ras GTPase activating protein 1)
- STXBP1 (syntaxin binding protein 1)
- SCN8A (sodium voltage-gated channel alpha subunit 8)

Set: encephalopathies
